RPS27L
Homo sapiens, Harmonizome dataset Pathway Commons Protein-Protein Interactions

ribosomal protein S27-like. This gene encodes a protein sharing 96% amino acid similarity with ribosomal protein S27, which suggests the encoded protein may be a component of the 40S ribosomal subunit. [provided by RefSeq, Jul 2008] (NCBI Entrez Gene Database, 51065)

Link: http://www.ncbi.nlm.nih.gov/gene/51065
Set type: interacting protein
Association: protein-protein associations from low-throughput or high-throughput protein-protein interaction data
Measurement: association by data aggregation

Genes (1050):
IPO9, RAB11FIP5, RHOT2, BAZ1A, FAM151B, IQGAP1, SNRPD2, ZNF541, RACK1, RTRAF, FERMT3, COIL, MED27, UBR3, FZD10, PTBP1, RAG1, RBPJ, TTC21B, FN1, TNFRSF1B, SNX19, DOK6, ANXA2, CGN,
HSPD1, CSF1, TNR, IQGAP2, RPL3L, NEBL, SIRT1, PRDX1, RPL36AL, INTS3, STK31, EIF3I, PHLDB2, DDX5, IL1B, DIRAS2, MRPL53, MATN4, MRPL17, KRT9, KRT5, PRPF6, RPS13, CYC1, TARBP2,
POLG, RPL32, MRPS5, CCT4, ANAPC5, ATP6V1D, GPAM, GTF3C3, SRP9, VMAC, SF3A1, PRPF40A, TRIM23, WDR77, MCF2L2, ZFR, MYH7, IKBKG, FAM120A, FNTA, MYL12A, ABCA9, PPP1CC, FAU, SF3B3,
PPP2R3B, NCOR1, HNRNPC, PPP2R1A, RPS23, OPHN1, RPS16, EWSR1, SNRNP70, MED24, BPTF, RPS20, MAP7D1, BCLAF1, USP7, MRGBP, SH3BP4, PRRC2C, GPD2, RPS7, CDK5RAP2, E2F3, RPS21, ILF2, ANLN,
HSPA8, EHHADH, AFAP1, RPS3A, DHX9, HNRNPA2B1, MCM4, MAST4, H2BC14, HNRNPA1, MYO1C, RBM43, MAP7, OBSL1, XRCC5, EIF3CL, SAMD9L, TNS2, PDLIM7, EFTUD2, EIF2A, YWHAE, BAIAP2L1, CGGBP1, LMNA,
MRPS9, WDR62, MUC3A, AP2A1, TUBA1A, SENP3, NDUFS2, RBM39, HOXB5, MYO1D, MRPL14, ADAMTS20, ENOX2, PPP4C, RPL30, CTBP1, MAP3K1, SEC11C, NUP153, NPR1, MDM2, GTF3C4, MRPL12, S100A8, TECR,
TRPM1, PCMT1, ZZEF1, MED17, ACACA, NEFH, SLC27A4, KRT33B, DYNLL1, SPRR1B, MAX, ALPI, POLR3A, DDX21, ZBTB18, DLGAP4, BRD10, PRDX4, PHF20, NCAPG, MRPS22, FMR1, CAVIN1, AGO2, TUBA1C,
MUC5AC, RPF2, CEBPZ, WDR5, NRIP1, HNRNPH1, SHE, KRT32, TOGARAM1, TMED9, CKAP4, TMED1, ZSWIM9, HSP90AB1, ARFGAP1, H3C15, RARS1, CSE1L, TUBA1B, H1-4, FLNC, GIGYF1, CAMK2D, ZC3HAV1, H3C2,
ZNF300, CSNK2B, GANAB, RPL7, RIMS2, HADHB, DAZAP1, PADI2, ESR2, MZT2B, ACTR3, TMEM33, NPC1L1, HTATSF1, ASB2, H3-3A, KALRN, CDC42EP1, ATP5F1C, CSNK2A2, TNXB, EXOSC4, RBM28, SDHA, HNRNPU,
EDC4, KRI1, UBTF, RALGAPA1, SKA3, CAPZA1, MYC, SQOR, MATR3, GTPBP4, TCF7L2, CNTN5, NUP205, HR, ELFN1, H1-1, TNPO1, THRAP3, ATM, ZNF586, PCCA, LYAR, GOLGA3, ILF3, TXN,
ITGAL, TUBB3, JUN, RPSA, MRPS27, KRT6B, DHCR7, SMYD4, PURB, RBMXL2, RPL13A, ATP2A2, PABPC1, DUSP15, TNRC6B, RUBCNL, XYLT1, FOXC2, RPLP1, FAM117B, PSD4, RPL31, MSH2, RUNX1, RPL13AP3,
DHX30, PML, PDHA2, UBN1, RPL13, NONO, HSPA5, OPA1, HADHA, GOLGA4, NPLOC4, NAIP, OTUD4, EIF4EBP3, CDCA4, H2BC21, KCNG3, BYSL, VPS18, FLG, ATG2A, CTPS1, LRP1B, EXOSC10, ADNP,
NFKBIA, MTA2, PTCD3, HELLS, EPS15L1, KLHL7, COPB2, MYH13, PRSS1, RBFA, RPL18A, CLSTN1, NUFIP2, HIRA, RPS17, LIMS1, GTPBP2, ZC3H11A, LRPPRC, HNRNPCL1, YBX3, NAP1L1, SERPINH1, AHNAK, H2AJ,
ZNF638, CDK2, SDF4, ADIPOR1, USP54, RPS18, PGD, ARNT, TUBAL3, UBA52, ATP5MF, CALM1, PRMT5, MYH7B, MIB1, KANK2, TRIM11, XKRX, ZFP91, S100A9, CDYL, HERC5, DDOST, RPL14, PHB2,
AKAP9, MFHAS1, HCFC1, SKA2, DYNC1LI1, WDR18, ANKFY1, ZRANB2, RPS14, RPL8, KIF20B, PRR11, ABCA1, SLC25A6, KAT2A, DNAJB12, MYO3B, ARG1, GTF2I, RPS6, RPLP2, WWP2, BAHCC1, ZNF354B, AGO1,
ECH1, TRIM28, H3-4, CPNE7, DHX57, HBA2, KRT1, RRP1B, ANP32A, SMARCE1, YAF2, DDX47, MYO6, CCT6A, MYBBP1A, LCN12, KMT2A, USP36, FLNB, ARID5B, ARPC2, UBR5, CDC5L, GNL3, FANCM,
KPNA6, LAD1, SUPT4H1, GNL2, TP53, KRT85, TRAP1, SYNGAP1, LONP1, PTPRA, IGF2BP2, CSNK2A1, USP11, RPLP0, ST6GALNAC6, RBM14, MCTP2, ERC1, MRPS31, SUCLG2, EIF2S1, RBSN, MRPS15, CDC26, WWP1,
PABPC3, CCM2L, UQCRFS1, KHDRBS1, SMARCA5, RPS12, SLC25A13, PARP1, PSMD12, SMAD6, NPM1, SHANK2, RPL27, UBB, PRKAR1B, SPOP, HNRNPL, KRT2, SLC25A3, PC, KRT31, PPP2CB, DCD, ECSIT, MAGEB10,
CWC27, MED1, HLTF, SLC25A10, SNRNP200, GTF3C2, MAP3K3, WDFY3, SMC4, ABRA, PIP, RPS15A, NFIL3, MYO5A, ATP5PO, RPL11, OBSCN, FLNA, RPS9, SIN3A, RNF130, RPL17, ABCB1, MYH10, XRCC6,
NCBP1, LBR, TSN, MAP3K5, SMPD4, MAMDC2, RPL38, MKI67, HNRNPF, YBEY, EPC1, PALD1, RPS8, DHX58, SND1, IL16, RIF1, ZNF148, PLOD2, KATNAL2, DAP3, QPCTL, FOXP1, LRRC1, SUCLG1,
PLEKHH1, BICD1, SIPA1L3, ETV6, EEF1A1, BRWD1, SPOUT1, NUP93, PDS5B, ACTG2, SETX, TCF12, ZC3H7B, DDA1, SEMG2, ERH, HNRNPAB, USP48, PCCB, NCOA3, H3-5, PHF6, MRPL44, RPL35A, MIDEAS,
AGK, TSR1, SACS, HOXA10, RPS5, FBL, G3BP1, NDUFAF3, HP1BP3, SLC7A6, TSLIG3A, CNOT11, MCCC2, TFAM, TRAK1, PIK3C3, LOX, EIF3B, PRKRA, RPL7A, AGPAT5, MED16, VIM, MYH4, SLC16A3,
MAP1A, PPP1CA, H1-3, FRMPD4, SYNE1, DDX50, SLC25A5, NASP, KLF10, RANBP9, PREX2, CCAR1, FIP1L1, KARS1, PRKDC, RAD50, UVRAG, PPIP5K2, CPSF6, SMN2, DIP2B, RPL26, KIF12, SYNCRIP, FXR1,
LIMA1, ASB4, ACTN3, CCDC9, SHOC2, CHM, TF, GTF3C5, SRRM2, EEF1A2, RPL12, MTRF1, SLC2A1, AHCTF1, POLR2C, NOLC1, CHCHD3, PDCD1, SMURF2, CYP2U1, RUNX2, IGF2BP1, PGAP1, SNRPD1, GDI2,
NOP56, PITX2, CTR9, FOSL1, PRPF31, RPS28, TPP1, PIK3R4, ANP32B, DDX6, TMPRSS11A, MRPS28, FTSJ3, SSR1, MED14, ACTB, INSM1, AGPAT1, CTNNA1, UBE2O, TCP1, HNRNPUL1, CCT7, PRPF19, SLC25A4,
STAU1, AGO3, RPL24, SKA1, ALYREF, BECN1, SNRPD3, GPC4, CNN1, DDX17, EPB41L5, EIF3E, CTTN, STOML2, NABP2, RPL29, KRT78, TAF15, ZNF106, SART3, DENND3, AIFM2, MSH6, RPL35, RPRD2,
EIF3H, CHAF1B, DENND6B, LGALS7B, MED23, H2BC12L, RPL5, H2AC4, MYO5C, SERBP1, JUP, RBM25, NOTCH3, CNOT4, FRMD6, FHL2, ITCH, COPG2, PDLIM4, WIPF1, GRPEL1, CPT1A, PCBP2, CTNNB1, CACNA1G,
FAF1, RRM1, TEX2, RBM10, TUBB4B, PFDN2, DNAJB11, CCDC106, SCD, FAF2, LAS1L, AP4B1, TICAM2, KPNB1, RPL4, MED13, CLPB, BICRA, ACACB, ACTN1, ACSM2B, CCT2, KRT14, AJAP1, ZBTB40,
PKM, CBFB, RPS25, KRT81, SET, POLDIP2, MYO9A, USP10, GSN, H1-2, TMPO, PKP3, TRIM24, VPS33A, RFC1, ADGRF5, CCT3, ERP44, USP34, ALPK3, PURA, EIF2B4, CASP8, NOMO2, RCN1,
NUCLEOLIN, LARP1, SH3RF1, TMED10, RPL37A, CFL1, RALY, TMED2, TUFM, RRP1, FXR2, IGF2BP3, CWC15, MRPS2, PGGT1B, EIF3F, ZNF768, NKRF, RPL6, ATXN2L, RPS19, TIMM50, CSMD2, WRN, IMMT,
NUMA1, RB1, MRPL45, DPM1, VHL, TGFBRAP1, FZR1, SMARCC2, CYBA, LSM12, RPS26, PPAN, GTF3C1, GNB3, KPNA1, DDX41, ITGB1, TAF2, GSK3B, CROCC, NUP98, HSPA1B, ZNF740, SEC61A1, DACT1,
BUB1, PRG4, LUZP1, IRS4, LBX2, TMED7, CHCHD2, SBNO2, RPS4Y1, RPL10, ACAD11, RUVBL2, SKIC3, RBM4, EIF3A, RPS4X, RRP12, MRTFA, ZBED4, RPL10A, PSMD1, PREPL, RPL22, DDX24, EIF3M,
MED12L, SUGP2, ACTG1, DBN1, SCN1A, KDM1A, PCLO, ACADS, RBFOX2, TRABD2A, MYO18A, PTPN23, RECQL4, TRRAP, ZCCHC8, NAV3, GABRR1, ZNF512B, RRBP1, RPL15, S100A7, RHOT1, TPH1, SKIC8, INTS5,
R3HCC1, HEATR4, ATAD3A, PPP1CB, RMDN3, PWP1, EEF1G, P3H1, MRPS35, GSPT1, RPL23A, PSMD2, PRPF8, POM121, RAB10, DNAJA2, SSBP1, EBNA1BP2, DDX3X, POLR1E, ETV3, RAB13, MTREX, SRSF2, TEX10,
EP400, DDX39A, SGO2, ATP1A1, CCT8, MLLT1, TUBB6, RPL23, TUBA4A, DOCK8, ZNF703, HSPA9, MYH14, ACTA2, USP9X, UBC, PROSER2, INTS6, NOC2L, BRD8, SMC1A, H2AZ1, GEMIN5, RPL21, CENPV,
TBL2, RUBCN, MYO1B, PRDX3, EEF1A1P5, THOC6, SMARCA1, PPRC1, ESR1, RPS27, PA2G4, NBPF8, TNFRSF18, PRPH, OGT, TMEM131L, IMPA1, DHX33, RPL19, GFAP, HSP90AA1, PBRM1, HCFC2, HNRNPH2, LACTB,
RFC2, DDX1, NDUFS1, SERTAD4, GPR158, TENM2, PES1, DCAF1, PRRC2A, TCERG1, CDV3, CMAS, RPL36, DSP, CFAP91, SFMBT1, RFX7, WNK4, AHNAK2, SIK2, PSMA3, CDC42, PMM1, PLA2G4A, H2BC15,
RPL3, RFC4, RPS24, RTCB, CEP55, DNAH8, GEMIN4, RPL28, RBM7, SMARCA4, PABPC5, YBX1, TUBB, C1QBP, SP1, NCOR2, LGALS1, MCM5, MCCC1, POLR2H, CLASP2, KIAA0319, DDB1, ERBIN, HNRNPK,
RAN, SHROOM3, H4C6, CLEC11A, SPTBN2, SRSF5, KRT16, GCC2, RPL26L1, CNTRL, HNRNPM, LRRC59, UBR4, MED12, DNTTIP1, DICER1, BAG2, MAGI1, STT3A, HSPA6, RPL27A, TFRC, PPP2CA, MYLK2, SPATA31H1,
AKAP8, ARID4B, KRT10, CAVIN3, EXOSC1, C4A, TKT, RPS2, FOSL2, ZFHX3, CAPZB, PPA2, SURF6, SMTN, HSPB1, CLASP1, LAMB1, DDX51, EEF1B2, L3MBTL3, CALD1, RPL18, IARS1, ACTC1, RPP30,
ALB, PABPC1L, CLCF1, CEP170, ZC3H18, NAT10, SUN2, NQO2, SIPA1L2, SMC6, FASTKD1, HK1, TDG, PYM1, HSD17B4, KPNA5, SNRPF, MED4, PELP1, PPP2R2B, DYNLRB1, NRDC, CPSF2, CCT5, UBA1,
NPTX2, CALCOCO2, DDX28, PSMC1, MRPS23, AFG3L2, TCOF1, AGL, POP4, VPS41, TRIM21, CTNND1, SDF2L1, RPS3, RBMS2, RBM47, GFPT1, CDC16, TAF1, MYL6, TCEAL1, MRPS21, RPS11, MAP3K7, PPP2R1B
